glucose metabolic process
Homo sapiens, Gene Ontology annotations

The chemical reactions and pathways involving glucose, the aldohexose gluco-hexose. D-glucose is dextrorotatory and is sometimes known as dextrose; it is an important source of energy for living organisms and is found free as well as combined in homo- and hetero-oligosaccharides and polysaccharides.

Identifier: GO:0006006
Synonyms: cellular glucose metabolic process; glucose metabolism
Parent terms: is a hexose metabolic process
Child terms with annotated genes: glucose catabolic process (28); gluconeogenesis (41)
Aspect: biological process
Evidence codes: IBA biological aspect of ancestor; IC inferred by curator; IDA direct assay; IEA electronic annotation; IMP mutant phenotype; ISS sequence or structural similarity; NAS non-traceable author statement; TAS traceable author statement

Genes annotated directly (26):
- OAS1 (2'-5'-oligoadenylate synthetase 1): involved in, IMP PMID:23575436
- PPARD (peroxisome proliferator activated receptor delta): involved in, NAS PMID:15793256
- DCXR (dicarbonyl and L-xylulose reductase): involved in, IDA PMID:11882650; IBA; IEA
- PDK1 (pyruvate dehydrogenase kinase 1): involved in, TAS PMID:7499431
- BRAT1 (BRCA1 associated ATM activator 1): involved in, IMP PMID:25070371
- APOD (apolipoprotein D): involved in, IDA PMID:19176353
- KCNJ11 (potassium inwardly rectifying channel subfamily J member 11): involved in, IMP PMID:15115830; IMP PMID:8923010
- HECTD4 (HECT domain E3 ubiquitin protein ligase 4): involved in, IMP PMID:23575436
- PDK2 (pyruvate dehydrogenase kinase 2): involved in, TAS PMID:7499431
- TFAP2B (transcription factor AP-2 beta): involved in, IMP PMID:15940393; IMP PMID:16373396; IMP PMID:19325541
- SORD (sorbitol dehydrogenase): involved in, TAS PMID:14965227
- PCK1 (phosphoenolpyruvate carboxykinase 1): involved in, IMP PMID:14764811
- BRS3 (bombesin receptor subtype 3): involved in, TAS PMID:9367152
- GAA (alpha glucosidase): involved in, IC PMID:9505277
- IRS2 (insulin receptor substrate 2): involved in, TAS PMID:9495343
- PGM1 (phosphoglucomutase 1): involved in, NAS PMID:1530890; IDA PMID:25288802
- H6PD (hexose-6-phosphate dehydrogenase/glucose 1-dehydrogenase): involved in, IEA; IBA
- GDPGP1 (GDP-D-glucose phosphorylase 1): involved in, IMP PMID:21507950; IBA
- OMA1 (OMA1 zinc metallopeptidase): involved in, ISS; IEA
- G6PD (glucose-6-phosphate dehydrogenase): involved in, IEA; IBA
- GHRL (ghrelin and obestatin prepropeptide): involved in, NAS PMID:17392603
- ADIPOQ (adiponectin, C1Q and collagen domain containing): involved in, ISS; ISS PMID:12368907
- SLC37A4 (solute carrier family 37 member 4): involved in, NAS PMID:9428641
- FBN1 (fibrillin 1): involved in, IDA PMID:27087445; IBA
- ADPGK (ADP dependent glucokinase): acts upstream of or within, IDA PMID:26555263 | involved in, IBA; IEA
- GALM (galactose mutarotase): involved in, IDA PMID:12753898; IBA

Genes annotated directly: involved in, IEA (6):
CARTPT, CPT1A, USF1, KCNQ1, GAPDH, GAPDHS

Genes annotated directly: involved in, IBA (7):
HKDC1, FBN2, FBN3, HK2, GCK, HK3, HK1

Further genes annotated to more specific terms (47):
ADCY10, ALDOA, ALDOB, ALDOC, ATF4, CRTC2, CRY1, ENO1, ENO2, ENO3, FBP1, FBP2, FOXK1, FOXK2, G6PC1, G6PC2, G6PC3, GOT1, GPI, LRP5, MDH2, PC, PCK2, PER2, PFKFB1,
PFKFB2, PFKFB3, PFKFB4, PFKL, PFKM, PFKP, PGAM1, PGAM2, PGAM4, PGK1, PGK2, PKLR, PKM, PPARGC1A, RBP4, SDS, SLC25A10, SLC25A11, SLC25A13, SLC39A14, TKTL1, TPI1
